Organism: Homo sapiens
Source: Enrichr library DepMap CRISPR GeneDependency CellLines 2023
Set type: genes whose CRISPR knockout reduces the fitness of a cancer cell line
Resource: https://depmap.org/

Genes (429):
ILK, LLPH, LCE1B, SLC2A1, PLAGL2, RAD51B, PNISR, USE1, CEBPB, RTTN, MRPL50, EFR3A, MRPL12, NDUFS1, GOLGA6D, RNASEH2C, CFAP144, RPRD1B, PROCA1, KIDINS220, GCN1, TIA1, WDR59, MEN1, LGALS9,
DDN, NAF1, MRPS28, SPAG5, MXRA7, APEX2, TSPYL5, TUBD1, LRRC37B, GPR137, MRPL28, COX8A, RPUSD3, NDUFA13, LARS2, KRABD5, TAF1D, USP18, RGPD4, NUP188, TMSB10, IPPK, COX6C, HIPK1, LSM12,
CEP131, WARS2, SOX9, NSUN4, INS, LRRC37A2, MRPL47, SDHA, CHTOP, MTFMT, ATP5PO, ATIC, WDR73, UQCRB, FRS2, VEZF1, CTDNEP1, KRTAP5-1, RTRAF, ADH5, YJEFN3, ZNF638, OR10A4, ZNF658, FEM1A,
CDCA3, PARS2, NCOA5, LUC7L2, C1D, MIOS, DCAF15, PRAMEF20, CA5A, PTMS, UBE2H, IGLON5, SCAF1, EIF5AL1, GTF2I, PARP1, SHLD2, NME6, PEF1, SFTA2, TROAP, IMPDH1, IRF2BP2, HNRNPA1L2, CSDE1,
DERL2, SLC3A2, HNF1B, WDR26, DNAJB12, C9orf78, CNOT9, RNF168, FUBP1, CRYGD, MRPS25, ARHGEF7, ARMC5, COX6B1, CAD, ATP2B1, UBIAD1, CTAGE9, SOCS5, CDC42SE1, INTS15, NUP35, PIK3R4, BRCA2, C18ORF21,
KRT10, CYC1, VPS4B, UQCC3, C19orf25, ZNF143, MMACHC, UBE2V1, NDUFAF3, MEX3A, DOT1L, YTHDF2, PPCS, RANBP1, MRPL3, LEMD2, TEDC2, CCNB1IP1, PTDSS1, OLFML3, CCDC12, STIP1, NPEPPS, NDUFA8, SFTPA1,
RBM15, FIS1, NASP, TLN1, TRAF2, NPB, AAAS, NACA2, MED7, HOXD13, RASA4, GRK2, SAP130, GART, NIPBL, H3-4, RNF31, ZC3H13, ASS1, RASGRP2, ATP7A, GPC2, MMADHC, STX4, MTHFD1,
GMNN, WAPL, MRPL23, PHF12, NUP37, NSMCE1, EP300, PTPN20, CENPU, ZRANB2, BRI3, PDSS1, SUCLA2, CARM1, DHX29, GZMH, SCNM1, ALDOC, PYM1, MICALL1, CTC1, KCTD10, FBLIM1, MCMBP, CDV3,
OR8A1, PTTG1, KLHL11, RNF181, ATXN10, TFG, SPATA31A7, NDUFA1, NRDC, COQ2, SDHAF2, ASNS, BRD7, KGD4, NOTCH2, RFK, SCAF4, THRAP3, MT2A, ANTXRL, UNC119, GUCA2A, PEBP1, BRD2, MRPS17,
AHCYL1, FOSL1, EIF4E2, TMEM230, ACSL3, KNTC1, FKBP1A, QRSL1, KMT2A, IMPDH2, PRUNE1, ZNHIT1, FGFR2, ZNF24, KRTAP5-3, NFATC2IP, TAF5L, JAZF1, PTBP1, DDX1, TTC7A, UQCC1, MRPL9, SNRNP48, NSMCE2,
MAPRE1, POM121, CCDC144A, UBA6, SLC7A5, ZNF91, TMEM41B, LLGL2, RAB6A, PYURF, UMPS, C1QBP, NSMCE4A, PTGES3, RAB7A, MRPS27, CEP43, TUBE1, H2BC3, SRSF9, FADD, MTA2, TSC22D2, HNRNPUL1, SLC25A5,
ZNF593, MUS81, UBB, NME2, PDE12, TRIP6, PPY, IMMT, CMC1, FARS2, NDUFB8, GADD45GIP1, KRAS, BCS1L, HMGN1, RRAGC, KATNB1, ZC3H3, ENSA, TEN1, SSBP3, SLC12A7, RND1, BAG6, GRSF1,
MBTD1, KIF27, POC1A, ALX3, TPRKB, DLST, TRMT10C, EIF3L, CHTF8, RAC3, MRPL24, LAMTOR4, COASY, XPR1, RNASEH2A, ARPP19, SSBP1, MRPS2, UXS1, COXFA4, GOLGA6B, PCNP, BRMS1, CENPP, FAM25A,
THOC6, UQCRQ, UAP1, RCC1L, NCDN, ATF5, KCNA10, SLC39A10, GLRX5, EGFR, RPRD2, EIF3K, STRIP1, MRPS7, TEFM, MED10, PFAS, NUTM2A, CUL2, SLC25A38, DDX28, HUS1, BRCA1, RGP1, MIB1,
ELOF1, METTL1, MRPS18B, NAMPT, DSTN, CACYBP, PRRC2A, GOLGA8R, DSCC1, KHSRP, OR1E2, DROSHA, VCL, SEC62, NMNAT1, MRPS31, DAZAP1, TAF6L, MRPL54, GGTLC1, EHMT2, CENPO, FPGS, MYBL2, TNNT2,
ATP5MC2, COIL, CAND1, ZNF468, CHCHD3, HNRNPA1, SDHB, COX18, DHODH, MSL1, TNPO1, MRPL14, WAC, NRBF2, COA5, TRUB2, MRPS35, VPS36, COA6, MTRF1L, COX4I1, ALG10B, NDUFB4, OR4C46, GFM1,
RBP3, TEDC1, UBR5, KMT5B, BRAT1, NUP58, S100A11, FAM120A, NF2, AQP7, ATP5PF, TIPRL, NFRKB, PTCD1, COX5B, KRT18, PMM2, MRPL16, MYO1H, RFFL, XRCC2, MIX23, TAFAZZIN, MPRIP, MRPL44,
POLQ, CNN2, TBC1D28, CFAP57

Gene set: ICC10-6
